GO term: selenium binding
Species: Bos taurus
Database: Gene Ontology annotations
Description: Binding to a selenium (Se) ion.
Identifier: GO:0008430
Parent terms: is a small molecule binding
Aspect: molecular function
Evidence codes: IBA biological aspect of ancestor; IEA electronic annotation; ISS sequence or structural similarity

Genes annotated directly (3):
- SELENOP (selenoprotein P): enables, IEA
- SELENBP1 (selenium binding protein 1): enables, IEA
- GPX3 (glutathione peroxidase 3): enables, IEA; ISS; IBA
